Silver-Russell syndrome
Danio rerio, Alliance of Genome Resources disease annotations

A physical disorder that is characterized by severe intrauterine growth retardation, poor postnatal growth, craniofacial features such as a triangular shaped face and a broad forehead, body asymmetry, and a variety of minor malformations.

Identifier: DOID:14681
Synonyms: RSS; Silver Russell dwarfism; SRS
Parent terms: is a chromosomal disease; is a physical disorder; is a syndrome; is a Multiple Abnormalities; is a Dwarfism; is a Craniofacial Abnormalities
Evidence codes: IEA electronic annotation

Associated genes (6):
- igf2b (insulin like growth factor 2b): implicated via orthology, IEA based on IGF2 (Hsa)
- grb10a (growth factor receptor bound protein 10a): implicated via orthology, IEA based on Grb10 (Mmu)
- plag1 (pleiomorphic adenoma gene 1): implicated via orthology, IEA based on PLAG1 (Hsa)
- hmga2 (high mobility group AT-hook 2): implicated via orthology, IEA based on HMGA2 (Hsa), Hmga2 (Mmu)
- grb10b (growth factor receptor bound protein 10b): implicated via orthology, IEA based on Grb10 (Mmu)
- igf2a (insulin like growth factor 2a): implicated via orthology, IEA based on IGF2 (Hsa)
